Crazy paving pattern
Homo sapiens, Human Phenotype Ontology gene annotations

The so-called crazy paving pattern appears as thickened interlobular septa and intralobular lines superimposed on a background of ground-glass opacity, resembling irregularly shaped paving stones. The crazy-paving pattern is often sharply demarcated from more normal lung and may have a geographic outline. It was originally reported in patients with alveolar proteinosis and is also encountered in other diffuse lung diseases that affect both the interstitial and airspace compartments, such as lipoid pneumonia.

Identifier: HP:0025391
Synonyms: Crazy paving pattern on pulmonary HRCT; Crazy-paving pattern
Parent terms: is a Pulmonary interstitial high-resolution computed tomography abnormality

Genes with this phenotype in their diseases (4):
- ABCA3 (ATP binding cassette subfamily A member 3): interstitial lung disease due to ABCA3 deficiency (OMIM:610921, 2/11)
- CSF2RA (colony stimulating factor 2 receptor subunit alpha): Hereditary pulmonary alveolar proteinosis (ORPHA:264675, frequent)
- CSF2RB (colony stimulating factor 2 receptor subunit beta): Hereditary pulmonary alveolar proteinosis (ORPHA:264675, frequent)
- HLA-DRB1 (major histocompatibility complex, class II, DR beta 1): Autoimmune pulmonary alveolar proteinosis (ORPHA:747, occasional)
